Organism: Drosophila melanogaster
Source: Gene Ontology annotations
Aspect: cellular component
Evidence codes: ISS sequence or structural similarity

Genes annotated directly (1):
- Fib (Fibrillarin): located in, ISS

GO term: dense fibrillar component
A structure found in the nucleolus, which contains newly synthesized preribosomal RNA (pre-rRNA) and a collection of proteins.
Identifier: GO:0001651
Parent terms: is a cellular anatomical structure; part of nucleolus
